Relations of Homo sapiens LVRN in MSigDB transcription factor motif sets, through Pathway Commons

LVRN has its expression controlled by FOXA1; MAZ; MYOD1; TAL1; TCF4.